GO term: gamma-catenin-TCF7L2 complex
Species: Gallus gallus
Database: Gene Ontology annotations
Description: A protein complex that contains gamma-catenin and TCF7L2 (TCF4), binds to the TCF DNA motif within a promoter element, and is involved in the regulation of WNT target gene transcription.
Identifier: GO:0071665
Synonyms: gamma-catenin-TCF4 complex; plakoglobin-TCF4 complex
Parent terms: is a catenin-TCF7L2 complex
Aspect: cellular component
Evidence codes: IEA electronic annotation

Genes annotated directly (1):
- JUP (junction plakoglobin): part of, IEA
